EB-3
Homo sapiens, Harmonizome dataset COSMIC Cell Line Gene Mutation Profiles

disease: Burkitts lymphoma (Cell Line Ontology, CLO_0002874)

Set type: cell line
Association: gene-cell line associations by mutation of gene in cell line
Measurement: gene mutation by data aggregation

Genes (635):
ABCA1, ABCA4, ABCA8, ABCC3, ABCC4, ABCC8, ABLIM3, ACHE, ACIN1, ACO1, ACSF3, ACTRT1, ADAM23, ADAMTS10, ADAMTS12, ADGRL1, ADGRV1, ADRB2, AHNAK2, AKAP12, AKAP13, AKAP9, AKNA, ALDH3B2, ALMS1,
AMY2B, ANK2, ANKRD18B, ANKRD24, ANKRD30B, ANKRD36, ANKRD36C, ANKRD53, ANO9, AP1AR, AP4M1, AP5M1, APOBEC3D, APOL4, AQP12B, ARHGAP11A, ARHGAP21, ARHGEF15, ARID1A, ARSF, ARSL, ATAD1, ATF6, ATG16L1, ATG3,
ATOSB, ATP13A4, ATP2C2, ATP6V1H, ATP8A1, ATRX, AVIL, BAHCC1, BAMBI, BEX2, BGLAP, BIRC6, BPIFC, BRD10, BRF2, BRWD3, BTC, C9, CACNA1B, CACNA2D1, CAPN13, CARMIL3, CATSPERG, CBLIF, CC2D2A,
CCBE1, CCDC110, CCDC180, CCDC30, CCL27, CCR6, CD109, CD3G, CDH22, CDKN2C, CEACAM19, CEL, CELSR1, CENPC, CEP126, CEP170, CEP250, CEP350, CEP70, CGB1, CHD8, CHIT1, CHN2, CILK1, CIMAP1D,
CLIC1, CLU, CMYA5, CNTNAP3B, COG6, COL5A3, COL9A3, COLGALT1, COPB1, COQ6, CORO2B, CPS1, CREG2, CRIPAK, CROCC, CTSC, CXCR5, CYP2J2, CYP39A1, CYTH4, DAXX, DCAF12, DCP2, DDX60L, DEPDC5,
DHRS13, DHX34, DHX9, DLGAP2, DMP1, DMXL1, DNAH11, DNAH14, DNAH2, DNAJC17, DOCK8, DOP1A, DPPA3, DPYSL5, DRG2, DUSP16, DYNC1I2, DYNC2I1, ECHDC1, EDAR, EDIL3, EGFR, EHD4, ELAC2, ELAPOR2,
ELF3, ELN, EMILIN2, EML6, ENGASE, EP300, EPAS1, EPB41L1, EPHA7, ESRP1, EXD3, EXOC3L4, FAM111A, FAM163B, FAM184A, FAM53C, FANCG, FAT2, FAT3, FAT4, FCER2, FCGBP, FDPS, FGFR1OP2, FILIP1L,
FLG, FMN1, FRA10AC1, FRG1, FRG2C, FRMD1, FRY, FZD9, GALNT14, GALNT9, GATAD2A, GDAP1L1, GFM2, GGA3, GGT1, GGT7, GHR, GIGYF1, GMIP, GNPDA1, GOLGA5, GOLGA6C, GOLGB1, GOT2, GPAM,
GPR180, GPR35, GPS1, GRAMD4, GREB1L, GRPR, H2BC14, H2BC21, H3C13, H4C9, HADHA, HAL, HELZ2, HINT2, HIPK2, HLA-A, HLA-B, HLA-DRB1, HLA-F, HMCN1, HNRNPAB, HOXA11, HOXB9, HSPD1, HYDIN,
HYOU1, IFT43, IFT52, IGF2R, IGFBP1, IGSF3, IL16, IL7, IMPG1, INPP5F, INTS6, INTU, IPMK, ITGAX, ITPRIPL2, ITSN2, JAML, KCNC1, KCNMB3, KCNN4, KIAA1217, KIAA1671, KIF16B, KIF2C, KIR2DL1,
KLHL26, KMT2C, KPNA7, KRI1, KRT36, KRT74, KRT78, KRTAP10-11, KRTAP10-7, KRTAP16-1, KRTAP5-9, KRTAP9-7, KRTAP9-8, KTN1, LAMA1, LARP6, LEF1, LHX5, LHX9, LIFR, LILRA4, LILRA5, LILRA6, LILRB3, LMBRD2,
LPA, LRCH3, LRIT3, LRP1, LRP11, LRP1B, LRRC46, LRRC59, LRRC63, LRRK1, LRRTM4, LRSAM1, LRTOMT, LTF, LTV1, LYG1, MACF1, MACROD1, MAGEC1, MAGT1, MAN2A2, MAN2B2, MAP1S, MAP2K3, MAP3K11,
MAP3K9, MAP4, MAPK8IP2, MATCAP2, MCM7, MED13L, MED24, MEFV, MEGF6, MELTF, MEP1A, MEP1B, MEST, MFNG, MGLL, MINDY2, MPZL3, MRC2, MRPL58, MTERF4, MUC12, MUC17, MUC20, MUC4, MUC5AC,
MUC5B, MYC, MYH7B, MYH8, MYL1, MYO15A, MYO3A, MYOF, N4BP2L2, NALCN, NAP1L1, NAPRT, NARF, NAV3, NCKAP1L, NCOA7, NCOR2, NEB, NEDD4, NEU4, NFE2L3, NFS1, NHSL1, NID2, NIPA2,
NISCH, NMS, NOC3L, NPFFR2, NPIPB15, NR5A1, NRP2, NRXN3, NUDT7, OAZ1, OBSCN, ODC1, OPTN, OR13A1, OR14I1, OR4N5, OR51A4, OR52H1, OR5H14, OR5P3, OR8U1, OR8U3, OTOG, OVCH2, OXSR1,
PABIR1, PADI2, PARP12, PCBP1, PCBP4, PCDH15, PCID2, PCNX2, PDE10A, PDE3B, PDPR, PHF7, PHLDA1, PHLDB2, PHOSPHO1, PIEZO1, PIK3AP1, PIKFYVE, PKD2L1, PLA2G7, PLCD1, PLCE1, PLIN4, PLK2, PLXND1,
PNLIPRP3, POC1B, POFUT3, POLH, POLK, POM121C, POM121L2, POMGNT1, POTEH, POU4F1, POU4F2, POU5F1, PPARGC1A, PPARGC1B, PPP1R9A, PPP4R1L, PRAMEF11, PRB2, PRG2, PRMT9, PRND, PROS1, PRPF40B, PRR16, PSMD2,
PTGER4, PTK2, PTPDC1, PTPN23, PTPRC, PTPRF, PTPRG, PTPRM, PWP1, PWP2, PWWP2A, PWWP2B, QPCT, RAB38, RAB3IP, RAB4A, RABGAP1L, RABL2B, RABL3, RALGDS, RAPGEFL1, RAPH1, RASAL2, RBM12B, RBM17,
RBM19, RBSN, RCE1, RDM1, RERE, RETREG2, RFC3, RFX2, RGS22, RHOA, RHOBTB1, RICTOR, RMDN2, RNF17, RNF213, ROBO2, ROBO4, ROGDI, ROS1, RPL7L1, RPS2, RRN3, RSPH6A, RSPH9, RUBCN,
S1PR5, SACK1A, SACK1G, SALL1, SAMD11, SAMD4B, SCAF1, SCN1A, SCN9A, SDK1, SEC16A, SELP, SEMA4F, SEMA5A, SERAC1, SERPINA9, SERPINB11, SERPINB4, SGCA, SGO1, SH3RF1, SHMT2, SIX2, SKIC2, SLC17A1,
SLC20A1, SLC25A12, SLC25A4, SLC26A4, SLC26A5, SLC2A2, SLC36A4, SLC38A10, SLC43A1, SLC50A1, SLC5A5, SLC66A1, SLC9C1, SLCO2A1, SLFN5, SLITRK5, SMG1, SMG7, SMOC2, SNED1, SOCS6, SORBS2, SOX9, SPATS2L, SPDL1,
SPRR2E, SPTBN5, SRGAP2, SRRM2, SRRT, STAC, STARD9, STAT2, SULT6B1, SUPT6H, SVEP1, SYDE2, SYNJ2, SYNM, SYPL2, TAF1D, TAS1R3, TBC1D1, TBC1D17, TBC1D8, TCEAL5, TCF19, TCF3, TDP1, TECRL,
TENM4, TEP1, THBS2, THOC1, THSD7A, TIAM2, TIGD7, TJP3, TKTL1, TLE1, TMCC2, TMEM126B, TMEM132C, TMEM67, TNIK, TNRC18, TOR1AIP1, TP53, TPBG, TPD52, TPI1, TRAPPC9, TRIM67, TRIO, TRMU,
TRPC6, TRRAP, TSPAN8, TSPYL1, TTK, TTLL13, TTN, TYRO3, UBE3D, UBQLN3, UGT2B11, UGT2B28, UHRF1, ULK4, UNC45A, UPF3B, UQCRFS1, UROD, USP36, USP40, USP42, USP7, VARS2, VILL, VPS33B,
VPS4B, VWDE, WDFY1, WDFY3, WDR17, WDR36, WDR59, WDR81, WIPF2, WNK2, WNT3, WTAP, XIRP1, XKR6, XPO6, XPR1, XRCC1, ZFHX3, ZFP30, ZFP69, ZNF235, ZNF300, ZNF318, ZNF454, ZNF497,
ZNF610, ZNF648, ZNF681, ZNF729, ZNF860, ZPLD1, ZPR1, ZRSR2P1, ZSCAN10, ZZEF1
